Transcription factor: UNCX (UNC homeobox)
Species: Homo sapiens
Database: ChEA3 tissue library, other lower GI
Content: genes co-expressed with the factor in samples of this tissue

Co-expressed genes (300):
OR10R2, TBATA, NPHS2, SLC34A1, PRDX2P2, RPS15P9, VDAC1P5, RPS17P8, IRX1, HSPE1P20, CAMKV, PSMB11, FTMT, NPM1P36, HNRNPA1P28, RAG1, RPSAP7, BTF3P15, HNRNPA1P47, RPS4Y2, ATP5PDP1, CLDN6, HNRNPA3P8, KEL, RPS27P14,
RP11-385M4.3, PNMA3, SLC25A5P3, RP11-710E1.1, HNRNPA1P44, RPL17P37, RP11-958N24.2, CTD-2593A12.4, FAT1P1, RP11-40G16.1, IGSF9, TMT1AP1, RP11-486M3.2, SERPINA2, RPL12P26, RPS26P30, RP11-490D19.11, CTB-161J7.1, RP11-510I6.3, H3P41, CYP2C60P, RP11-331O9.2, RP11-550A9.1, RP11-124G5.1, RP11-377H23.1,
ATP5F1AP4, SLC25A5P6, RP11-315O8.1, ISCA1P2, KRT8P21, ACE2, RP11-536C10.26, CTD-2593A12.2, MTND1P26, GSTA6P, RP11-217F16.1, CICP1, ELOCP2, GKN2, RP1-20I3.3, RPL36AP51, AGGF1P5, SLC2A13P1, CASR, FAM8A2P, RP11-314A15.3, BORCS8P1, RP11-178C3.7, CCK, HNRNPA1P46,
RPL31P28, CTB-167G5.3, MYOM3, CYCSP27, AC114755.3, SOFU1, CYP2C18, MAF, GSTA7P, SETP9, ZNF123P, MTND2P22, CYCSP48, GTF3AP5, RP11-140L24.4, CTB-162E12.1, MT-ATP6, SETP22, CYCSP19, UBE2V2P1, CCL25, SLC26A3, RPL39P, BUB1P1, RP11-703P11.1,
COPS5P1, SLC9A3P3, PBLD, RP11-107P7.1, MTCO2P31, RPLP0P7, PRSS59P, RP11-344G13.2, RP11-366L18.1, HHLA2, SNRPGP17, TMEM236, RNF128, SDCBPP2, RP11-51I5.1, CELP, SLC2A2, AC010525.5, RP11-147B8.1, PRM1, RP11-266I3.9, AC005522.6, GSTM2P1, NDUFB10P1, RP11-384C12.1,
RP11-344N17.6, PRPF38AP1, AMELY, TRPV5, POU3F4, LARP7P1, PRDM16, CTD-2033A16.2, SLC7A7, AC018463.5, RP11-448K10.1, CDH17, MTATP6P31, MUC13, AADAC, RP11-570P14.1, RP11-197O8.1, PTGES3P3, HIF3A, LYPLA2P1, ONECUT2, RP11-337C18.4, GATA6, ARSFP1, GSTA12P,
OR7E83P, HNRNPA1P63, AC079807.1, BTNL3, SPAM1, NPM1P42, KRTAP3-2, SLC12A1, UNC5CL, RP11-386I14.2, ATP5PBP7, MTND4P20, PRR35, PLEKHS1, FTLP5, A1CF, VN2R3P, CHCHD2P1, SLC35G1, RP11-96J19.1, WIZP1, TDGP1, SMLR1, HSD17B11, C1orf116,
RP11-844P9.4, AC138472.4, VPS35P1, DDX6P1, ACSS1, RP11-163O19.1, TRBV3-2, NACAP2, PRSS58, MEP1B, OR7E99P, RP11-255M6.1, MTND3P5, HLFP1, RP11-336N8.3, RP11-718B12.1, RP11-83M16.4, TRBV21-1, RPS29P12, SLC6A20, GCNT1P2, SNRPEP2, ENTPD5, FABP12, FGFR3,
FCAMR, KMT5AP1, PPIAP22, RP11-533K9.3, CTC-425K20.1, CKAP2P1, AC000077.2, TAAR3P, LPAR5, RP11-75A9.1, RPS24P1, TRIM14, IGLCOR22-1, NPY6RP, ASS1P11, ATP5PBP6, GUCY2C, PLEKHH1, MTCO1P35, GK2, TRPC7, SCGB1C1, CTD-2611O12.6, MTARC2, EMB,
AC073464.4, OR10K2, ABCF2P1, GDPD2, RP11-442P12.2, SEPHS2P1, HIC2, SLC5A12, RP11-544O24.2, DUX4L46, RPL39P40, RP1-249H1.3, FAM90A13, GATA4, PHB1P11, EPHX2, FOLH1, ME2P1, TBL1Y, IGHV3-54, IGKV3OR2-5, AC109815.2, NCAPD2P1, VSTM2B, RP1-169I5.4,
RP11-151H2.1, IL22RA1, RP11-235G24.2, PLAGL2, RPS20P1, TPT1P6, PARP1P1, IGKV2D-10, AC092580.2, MYH14, IGFALS, EIF4BP8, RPL9P31, UNC5D, EEF1A1P6, AC103563.7, GBA3, HNRNPCL2, RPS12P21, REC8, GSTM3P1, OIT3, RPL7P30, TNIK, SIPA1L3,
MUC3A, SLC30A10, RP11-569G9.7, AC138647.1, CUX2P1, RP11-134L4.2, MST1, CLDN9, SLC46A3, RPL23AP93, KCNJ3, NPHS1, MTND4P19, TRIM10, NELL2, OR14I1, FN3K, DNM1P33, PTCRA, HNRNPA1P65, FOXP4, RP11-438P9.2, MRPL42P2, ASAH2, BCAR1P2
